# Hoxd11 (homeobox D11) (part 2 of 2)

Organism: Mus musculus
Source: TFLink, small- and large-scale evidence

Targets, continued:
Glrx2, Ddx54, Acp2, Cwc27, Gas2, Fhl4, Spmip8, Thsd4, Foxp2, Nbdy, Naa20, Ankrd22, Tollip, Snx30, Cc2d1b, B3galt5, Arfgap2, Vav3, H2ac25, Plagl1, Sema3g, Anxa2, Elapor1, Marchf8, Fbxo21,
Cdca7, Ampd3, Myo1b, Gm9945, Gnb2, Gbp4, Tagap, Smyd3, Eml6, Nsmce1, Faxdc2, Gm20661, Sphk1, Vps8, Pradc1, Fyttd1, Ctdspl, Col2a1, Tmem126b, St7, Trappc4, Smim11, 5730522E02Rik, Slc38a3, Dnttip1,
Tex14, Vps35l, Capn2, Tex9, Plscr1, Ap5s1, Arrb2, Sidt1, Capzb, Pcx, Rgl3, Camta1, Taf12, Acbd4, Ankrd50, Rhobtb1, Ropn1l, Scrt1, Dnajb5, Fam117a, Ube2c, Tbc1d4, Ube2i, Odf2l, Gpr183,
Unc13a, Shb, Arnt, Tsc2, Rhbdd2, Nrg4, Trabd2b, Jmy, Inpp5a, Cog8, Uap1l1, Mansc1, Dock9, Tbc1d31, Cebpa, Kcna4, Greb1, Zfp960, Txnrd2, Rcc2, Ddx10, Ctnnal1, Tgfbrap1, Cib2, Rpap2,
Ndrg2, Zc3h11a, Zfp608, Pde9a, Ddx46, Hpf1, Tmem163, Eml1, Cage1, Tmem68, Isoc2b, Ripply3, Clasrp, Ppp1r9a, Jade1, Cirbp, Mbnl2, Six4, Rbfox2, Zfp384, Mynn, Traf6, Dennd4a, Rps24, Mettl25,
Cmya5, Ccnd3, Celsr2, Cenpo, Psmd1, Kctd20, Tmt1a, Mtfmt, Clcn4, Rpp40, Prkaa1, Pgk1, Sema3a, Them4, Gtpbp1, Cbarp, Upk1a, Tmem63b, Tfdp2, Tanc1, Samm50, Lss, Col19a1, Zfp664, Uggt2,
Mrpl52, Dap3, Cdc37, Ebf4, Grin2b, Cdc16, Map2, Hnrnpa0, Traj13, Akap13, Odr4, Grik4, Cmtm7, Rapgefl1, Prdm8, Cfap74, Dnaaf10, Ogfod1, Sulf1, Ube2f, Cnnm3, Lcp2, Eif3a, Rptor, Timm9,
Abhd12, Ndufs2, Ccdc88a, Trim46, Myo9a, Cyb561a3, Shisa3, Slit3, Gorasp2, Paip2, Urod, Glt28d2, Slc35a2, Rsbn1, Sf1, Fancg, Slc23a2, Tprn, Eif3b, Idh1, Epha1, Slc25a42, Cdk2ap1, Mcc, Fam216a,
Tmem222, Ssbp3, Hspb2, Polr3b, Mtcl1, Ush1g, Syn3, Hhipl2, Tmem52, Ints5, Ccdc73, Syf2, Dhx38, Pkp4, Zdhhc5, Tnfaip8l2, Rpl7, Cenpb, Epb41l1, Nans, Mrpl1, Gpx7, Ankrd26, Calcoco1, Mterf3,
Cep131, Tusc2, Ppp2r5a, Ankmy1, Ppm1f, Dixdc1, Tab2, Psmc2, Kras, 2310022A10Rik, Slitrk3, Brwd3, Pcna, Rasa1, Epb41l4b, Lmo4, Cutc, Lmo2, Kirrel3, Recql4, Nono, Gpr158, Haus1, Cox10, Mmachc,
Hip1, Gm10428, Slu7, H2ac6, Barhl1, Inhca, Mamdc2, Dctn4, Tomm7, Rbm42, Ccdc83, Jmjd7, Cog4, Rab5a, Dpp4, Hsd17b11, Lonrf2, Pomt1, Mpped2, Chtop, Wnk4, Disp1, Ccdc59, Nkain3, Commd7,
Gck, Gtf2ird2, Dusp6, Cox14, Shcbp1, Stam, Ube2e2, Litaf, Setmar, Pcmt1, Nr1d1, Bbip1, Dynll1, Mturn, Itgb3bp, Fxyd6, Pbdc1, Tor1b, Shld1, Mrpl3, H2ac23, Cops7b, Dcdc2a, Prrt4, Adgrl3,
Stk38, Vps13d, Derl3, Frem1, Rgs4, Gem, Trim23, Zbtb20, Cacna2d4, Pja1, Snrnp200, Nrep, Slc4a2, Fgf6, Ccdc38, Henmt1, H2ac13, Slc16a3, Fam240b, Lmcd1, Ak2, Gbf1, Ralgapa1, Gba2, Soat1,
Pdk1, Ccz1, Prpf8, Ppp3ca, Bmp5, Enah, Armcx5, Arhgap19, Zfp346, Gramd1c, Tle3, Nuf2, Lrrc8a, Cbln3, Cisd3, Sf3b1, Hps1, Safb2, Peli2, 2210016L21Rik, Cntnap5b, Trmt13, Ncoa5, Wdr45, Tbc1d1,
Prkg1, Mrps18c, Pigc, Rpl36a, Schip1, Ifi30, Pdzd2, Set, Zfpl1, Lats2, Id4, Gulp1, Dnah9, Sec23a, Pak4, Ago2, Tbc1d7, Fbxo11, Mrpl10, Ndufb7, Arhgap6, Cstf3, Adat1, Bahcc1, Tacc3,
Adamts17, Ivd, Selenok, Acp6, Meis2, Zfp536, Wfdc3, Arsk, Shoc2, Dpm3, Alcam, Slc25a19, Asap1, Ptdss2, Mettl25b, Cct7, Zfp512b, Ino80c, Mrpl42, Naa15, Col9a2, Dynlt1, Insig2, Msl3, Ccdc171,
2610021A01Rik, Ppil3, Mmab, Slc13a2, Bcat2, Adgrg4, Hnrnpd, Gaa, 3110001I22Rik, Qars1, Cox5b, Pld5, Pcp4, Dennd3, Ptpn2, Clns1a, Lrrc28, Ywhaz, Timm22, Fndc5, Cd2bp2, Zik1, Elmo2, Nqo1, Dusp23,
Esr1, Ryr2, Tmem59, Shisa9, Pi4ka, Rpain, Csmd3, Srrm1, Gdi2, Phospho2, Zfp866, Ptms, Vwc2, Dnajc9, Sdc2, Kalrn, Stx6, Lrrc49, Des, Gja8, Erich1, Spats2l, B4galnt2, Chchd2, Mmadhc,
Dcaf10, Rbbp6, Dnmt3a, Ciao3, Mkrn1, Slc22a15, Smim24, Tank, Fbxo48, Impdh2, Zfp646, Anapc15, Spsb1, Srp68, Hycc2, Trpc1, Sltm, Synj1, Kbtbd7, Glrx, Focad, Hsd3b7, Tsen54, Lca5l, Cep95,
Rbsn, Susd3, Urb2, Hoxc6, Clp1, Midn, Tcof1, Rpl27a, Gldc, Ppargc1a, Tgfbr2, Sucla2, Dpp9, Lasp1, Rragb, Elk1, Lcp1, Mob4, Erv3, Pknox1, Irf2bpl, Opn4, Ap5m1, Uspl1, Trmu,
Ak8, Ormdl3, Gria1, Tspan12, Syncrip, Golga5, Ric8b, Ctcf, Psmd5, Fgf10, Cercam, Map9, Tmem65, Cers5, Ust, Pla2g2e, Wbp1l, Abhd5, Gm37240, Ttc24, Adgrv1, Bmf, Nsun4, Pgbd1, Dedd,
Atp13a3, Tcf7l2, Cwc22, Topbp1, Rnf44, Pum3, Dnajc15, Zfp112, Abi1, H2-DMb2, Krtap26-1, Ddx52, Chst12, Gng5, Fam13c, Ppp1r35, Hoxb9, Ubac2, Gnaz, Ackr3, Hal, Rusc2, Cbx6, Nbr1, Kcnk2,
Katnip, Slc35d2, Gng10, Cdkn1b, Supt7l, Rchy1, Csrnp3, Rps13, Emc9, Echs1, Ube2o, Tpst2, Zmat2, Fra10ac1, Rab1a, Slc16a10, Wdr59, Grin2a, Ttll7, Acbd7, Mipep, Cacnb2, Tti2, Zfp773, Dpy19l2,
Fam221a, Zer1, Svop, Mkks, Stox2, Rad50, Cnot1, Asl, Smad4, L3mbtl3, Crppa, Usp39, Sun1, Nkiras2, Cpsf1, Ppp6c, Tmem223, Chaf1b, Zbtb10, Zfp422, Kdm8, Yars1, Pla2g7, Mafb, Ntn3,
Gpr174, Or52n4, Epn3, Dctn1, Mtg1, Wdr4, Etfbkmt, Zfp607b, Caskin2, Nudt16l1, Il3ra, Tchhl1, Tlnrd1, Pcdh7, Chst8, Lekr1, Vars2, Sec61a2, Hectd4, Foxp1, Gm20422, Mfsd8, Sgpp1, Ppil2, Rnasek,
Slc46a3, Agpat1, Atxn7l2, Aqp9, Dpy30, Ilkap, Intu, Dapk3, Plpp3, Cycs, Cic, Nfyc, Zfp467, Hoxa10, Zfp619, Zfp157, Wdr6, Ikzf3, Adcy2, Tmem45a, Hhip, Hibadh, Plxna3, Pisd, Yju2,
Rabggta, Miga1, Proser1, Kmt5c, Dnajb11, Mmp16, Rpl13a, Far1, Fgf9, Lingo1, Ensa, H2ac18, Ino80d, Epdr1, Dhrs7b, Pcdhgc4, 9130230L23Rik, Rps15, Samd8, Sema6a, Tnni1, Ppan, Ptp4a1, Slc6a20a, 5530401A14Rik,
Taar2, 2410002F23Rik, Adrb1, Lrrd1, Eddm3b, Hoxd4, Pum2, Gm5444, Gpcpd1, Zfp282, Fam161b, Lrig1, Nmnat1, Wdr76, Ccpg1, Castor2, Kctd7, Catip, Smcr8, Tacr3, Tph2, Bscl2, Nmt1, Stat3, Nid2,
Kcnk12, Rps27, Plcg1, Ctsc, Poc1b, Septin9, Pex7, Pip4k2a, Dusp28, Urm1, Ccdc163, Atp1a2, Cep76, Ash2l, Pcsk5, Cdk17, Pfkl, Clybl, Nthl1, Zfp786, Ss18l1, Smim26, Septin12, Ndufs5, Taco1,
Crygf, Rhd, C1galt1c1, Cytip, Usp14, Il4i1, Prss12, Kif23, Fermt2, Etnppl, Epsti1, Efcab11, Psmb2, Eif2ak4, Gm2a, Nlk, Nppb, Zfp609, Anks6, Mest, Meis3, Stra6, Chchd6, Hmox1, Hoxb6,
Atf5, Mical1, Mrpl15, Aicda, Nab2, Mia2, Map3k20, Lrrc52, Cul5, Dlec1, Rai1, Dhx16, Ckmt1, Lig1, Timm10, Rpl10, Srf, Smarca4, Cyb5r4, Gm20715, Plat, 4930524J08Rik, Myo5b, Nefl, Actr10,
Tspan31, Usp40, Fam220a, Dhx40, Styk1, Kcne1, Pde1b, Zfp513, Sh3gl3, Mpc1, Med6, Mrfap1, Mknk2, Ttc19, Sema3f, Bcor, Ruvbl1, Mid1, Eloc, Sptssb, Runx1t1, Amotl2, Prep, Mterf4, Vsig8,
Hoxa9, Rilpl2, Mapk11, Pwp2, Tube1, Trmt2a, Fam228b, Zdhhc4, Nipsnap1, Slc39a3, Slc17a5, Trappc3, Zcrb1, Ubqln4, Slc25a46, Setd7, Antkmt, Rcan1, Cbfa2t3, Srgap1, Abca14, Irag2, Lamc3, Igsf11, Dna2,
Rsph1, Efna3, Mtmr10, Prrg2, Cpeb4, Cfap54, Dhdh, Neu1, Phax, Cox7a2, Nubpl, Mapk9, Flrt2, Tmem218, Ciao1, Rapgef2, Evi5l, Ybx1, Taok2, Jph4, Klc2, Rnf6, Slc25a12, Gfm2, Ipo4,
Sox11, Ftl1, Leo1, Dgcr6, Krtap10-34, Pla2g6, Eaf1, Anapc10, Gxylt2, E4f1, Brpf1, Rela, Iba57, Dot1l, Sfr1, Ppm1b, Htr5a, Rnf7, Utp15, Zkscan14, Pafah2, Meltf, Vangl1, Ttc1, Dguok,
Krtcap2, Mrgbp, Bbs5, Ltbp2, Lpin3, Akt2, Hrc, Wdr73, Zbtb45, Apeh, Kntc1, Ankrd27, Abcb11, Wdr75, Ptpn18, Bpnt1, Metap1, Synpr, Mast3, Zfp592, Safb, Kat5, Cdc42se1, Gm9776, Mrpl45,
Nat10, Lta, Krt39, Nf2, Stau1, Casp6, Hinfp, Sema3c, Parva, Crebzf, Dnajc18, Papln, Peds1, Uncx, Sfn, Cdc27, Lrba, Lsm2, Rc3h2, Tox4, Rab37, Rab27b, Wasf2, Btg3, Stx16,
Toe1, Prxl2a, Trp53bp2, Srrm2, Prss36, Il20rb, Ppp1cc, Ppme1, Surf4, Sil1, Arhgap11a, Mug1, Selenop, Cdhr1, Adamtsl4, Znrf4, Gcc1, Zfand3, Stum, Acsl6, Kcnd2, Eif2s3x, Lztfl1, Limk2, Zfp629,
Lins1, Plekha6, Cpap, Apoo, Noazfp, Plppr1, Cdk5r1, C1d, Psma3, Traf5, Puf60, Clcn7, Mrpl13, A130057D12Rik, Ca4, Smarcal1, Zbed6, Styxl1, Sec61a1, Cnot11, Nvl, Irak3, Mpeg1, Ubl3, Hspa12a,
Zfp65, Glmn, Vrtn, Trpc4ap, Aup1, Cfap263, Phtf2, Esrra, Pank4, Bicra, Nherf2, Pax2, Sema4c, Rbms1, Slc35e2, Dync2h1, Ssbp1, Ppfia3, Brat1, Ndufaf3, Nbeal2, Tmem267, Kansl2, Itga4, Rgs16,
Yif1a, Baz2b, 1810024B03Rik, Naa25, Calm3, Gm21985, Acacb, Vegfc, Gm42791, Mff, Olfml1, Slc12a8, Garre1, Ift172, Prdm11, Nr5a2, Chac2, Zfp956, Mmp23, Klhl5, Ermp1, Ambra1, Eif1, Zfp219, Adprs,
Ldhb, Stub1, Zyg11a, Mast2, Carm1, Mocs1, Svil, Dnaja2, Neu3, Chmp6, Sec16b, Esrrg, Rgp1, Klhl1, Sart3, Ndufs6, Ppp6r1, Snrnp70, Dlc1, Fam185a, Rxra, Fbxw5, Ndrg3, Nhlrc3, Sipa1l3,
Phip, Fbxo32, Mettl2, Zbtb16, Dnajc5, Cad, Asb6, Zfp597, Efna2, Fbxo22, Lcmt2, Nuak2, Zfp784, Ubqln2, Ripk2, Clec4a1, Pafah1b1, Gemin8, Fut10, Ppm1k, Abcc10, Mrpl58, Zfp395, Eral1, Cox5b-ps,
Srsf10, Vldlr, Fkbp2, Mr1, Rab23, Ranbp6, Dll3, Tspan14, Fyco1, Bace1, Selenom, Brms1, Rxrg, Prim1, Actr3, Acrbp, Nrip2, B4galt5, Tyk2, Mcm7, Psmg3, Nrxn2, Wdr35, Ctnnb1, Iars1,
Ddx56, Fbf1, Trib1, Ccdc102a, Pter, Lmntd1, Chaf1a, Prr14l, Sardh, Fgf2, Cxadr, Mnat1, Dlx1, Defb28, Smap2, Ephx1, Mt3, Cdh10, Ppp6r3, Dis3l, Zfp532, C2cd3, Ube2e1, Pcolce, Sgip1,
Csf1, Yars2, Phactr3, Mpzl3, N4bp2l2, Taf10, Fam50b, Taf1b, Nln, Usp19, Elmo1, Psmb6, Gnpda1, Paqr9, Ccdc192, Mrpl48, Sdhaf2, Snx15, Atp6v0d1, Shisa2, Arhgap22, Cox20, Vcp, Thap1, Fdx2,
Dalrd3, Ing2, Palb2, H2ac8, Rev1, Gprasp1, Eif3f, Exoc5, Mtf2, Camk2a, Kcns1, Srbd1, Mtf1, Zfp354c, Thoc1, Negr1, Brf1, Trappc13, Echdc3, Mrps31, Hps4, Rnf169, Uqcc4, Crisp2, Pknox2,
Mex3a, Megf11, Mpp3, Ubc, Mapda, Armcx1, Tmod3, Mkrn3, Trappc3l, Acin1, Nxf1, Cacna1c, Scg2, Efnb2, H2bc7, Casp9, Pxn, Wipi1, Tmem127, Tenm2, Mcts1, Dgcr8, Tnfrsf18, Triobp, Gdi1,
Plch1, Smarcd3, Ints10, Ier5, Comt, Dcakd, Fmn1, Acot7, Ahcyl1, Zfp236, Ssbp2, Snrnp27, Ccdc117, Snx5, Rnaseh2b, Adgrg1, Ddx41, Reps1, L1cam, Egfl7, Hgh1, Plscr2, Pdcd6, Cldn9, Ttc4,
Nup88, Tjp1, Hspb8, Ripply2, Lgsn, Sec11a, Spty2d1, Trub1, Zfp27, Cfap206, Wdr45b, Srebf1, Rusc1, Ccdc32, Marf1, Mrpl47, Tex261, Sned1, Zc3hc1, Fignl1, Lsm4, Zfp750, Pirt, Eya3, Bcl7b,
Polr3gl, Fem1c, Isg20l2, Rcc1l, Serpinf1, Bod1, Sik3, Tubd1, Chrna6, Cmtr2, Txn1, Nr1h3, Ip6k2, Fam229b, Nav2, Wdr7, Adra1b, Hadha, Dgkz, Leprot, Rnf217, Cux2, Espn, Faap100, Rps2,
Ccng1, Spaca3, Zfp260, Ghsr, Fgd4, Epo, Lonrf1, Fitm2, Aimp1, Zfp740, Nfkb2, Ttll11, Kcnh2, Hipk3, Tmem138, Cdkl3, Rab8a, Rbm10, Srsf5, Med30, Tmed5, Zwilch, Malsu1, Zfp280d, Slc39a7,
Plaat1, Zfp770, Trim25, Tnpo2, Rpl22, Plbd1, Gatad2b, Shc1, Hnrnpl, Rpf2, Cadm4, Ik, Afdn, Prdx4, Aptx, Spag9, Mycbp2, Yap1, Mgme1, Fbxl20, Tbc1d19, Entpd2, Mettl28, Smu1, Mrpl21,
Dux, Ccdc174, Lgr5, Clcn3, Csnk2a1, Lzts3, Optc, Ccdc85a, Pgpep1l, Trib2, Ube2q2, Rspo2, Gna14, Vgll4, Ipo8, Ptk7, Hpgds, Zswim4, Dkk2, Atg9b, Tlcd2, Mtmr6, Srrm3, Rabl2, Slc25a39,
Ecd, Zfp119a, Smim19, Saraf, Mical2, Txnl4b, Cacna1i, Grsf1, Cyb561d1, Abr, Hus1, Strip1, Trav23, Fkbp14, Pcbp3, Atrx, Zfp689, Qrich1, Zgrf1, Clu, Cisd2, Mcur1, Ube2a, Rap2a, Ift38,
Alox5ap, Eif4g3, Tsc22d1, Tmem14a, Them7, Dr1, Ndufa2, Reep3, Prima1, Glra1, Smim10l1, Pex3, Rnaseh2a, Vash1, Arid1a, Phb2, Exoc6b, Ikbkb, Zfp563, Zfp617, Tmem150a, Grin3b, Trafd1, Sncaip, Fam171b,
Serinc1, Pip5k1a, Tmem263, Mafa, Nisch, Col11a1, Slc6a17, Gpr146, Shisa8, Casz1, Hectd2, Fer1l5, Cenpu, Kifbp, Oacyl, Agpat4, Defb26, Phf14, Dipk1a, Mrs2, Begain, Tirap, Sdcbp, Oma1, Dcaf8,
Zfp551, St8sia4, Blvra, Slc38a1, Tbl1x, 5730596B20Rik, Synj2, Pcca, Kat6b, Efcab7, Trit1, Ssc4d, Nup54, Kif5c, Ephb3, Actn2, Psmd9, Tmem198, Papss1, Krt23, Primpol, Map3k4, Rab3gap1, Rbmxl2, Irak2,
Esf1, Actb, Zcchc24, Neurod4, Pabpc1, Med8, Rpl5, Usp33, Cilk1, Alg11, Gm4791, Vps35, Zpr1, Scamp5, Pde8b, Ranbp1, Syt7, Per1, Cacng1, Irf3, Prelid2, Pde7a, Zfp672, Npb, Eif4g2,
Cd72, Usp21, Cited4, Eef1akmt2, Pik3cg, Zfp93, Aurkaip1, Cenpc1, Bltp3a, Miga2, Tmem170, Lhx1, Tdrkh, Maml1, Ephx2, Lama5, Syt10, Polr1b, Ppp4r3a, Usp48, Acvr1b, Gclm, Smad3, Atp8b5, Nelfcd,
Stpg2, Ing1, Exd2, Cdh2, Trim68, Tmco6, BC051142, Cdc25b, Zfp385b, Rab22a, Ifrd2, Krt13, Adnp, Casp3, Uckl1, Osbpl9, Add1, Cfap100, Dnajc19, Napepld, Akr1b7, Ddx19b, Nucleolin, Peak1, Col26a1,
Id2, Phf3, Pias1, Clcc1, Alg9, Rbm5, Tenm3, Ncoa2, Usp53, Eno1, Gls2, Cuzd1, Ppp1r10, Arpc1a, Usp10, Cfap126, Pvr, Rock2, Creb3l3, Hsf3, Krr1, Fam117b, Zyx, Tmem60, Dclre1a,
Phf12, Tmem179, Ccn2, Cyp4x1, Aadat, Cdh15, Sema7a, Zfp704, Celsr3, Gins1, Arhgef15, Rrm1, Wdr38, H6pd, Polr2e, Dis3l2, Utp25, U2af1l4, Dazap1, Atg101, Plp2, Tfeb, Wfdc5, Srpk3, Zbtb25,
Clec2l, Ptgir, Ercc1, Naa16, Edc3, Pdss2, Top3a, Kpna7, Npy1r, Ramp1, Mark3, Pitpnm1, Snx7, Slc29a1, Hivep1, Adam12, Flcn, Ctxn2, Gse1, Axl, Cftr, Rag2, Tmem131, Rab40c, Pdgfa,
Hnrnpu, Zfp715, Ccdc162, Lsm8, A930004D18Rik, A3galt2, Prkar2b, Sbds, Psmg2, Cnga3, Keap1, Dnajc25, Fam217b, Inpp1, Alkbh6, Ido2, Patz1, Hsd17b14, Impact, Ankrd52, Cspg4b, Lsamp, Hoxb5, Nek3, Cep55,
Vpreb1a, Ap1s3, Sf3b3, Mrpl34, Hps3, Tax1bp3, H2ac7, Spp2, Sh3kbp1, Ptpn6, Swt1, Sertm1, Tsen15, Cwf19l2, Fgfr1, Mcm3, Zfp280c, Usp35, Cachd1, Trip12, Bmp10, Arhgdib, Katnbl1, Arpc3, Rtel1,
Haus2, Rmnd5b, 3110070M22Rik, Mboat7, Wfikkn2, Mul1, Vps33a, Ppig, Tbl1xr1, Abca8b, Cartpt, Wdcp, Vps25, Srek1ip1, Zfp94, Lsp1, Ccdc146, Tmem69, Arhgap21, Dnah5, Uqcc6, Slit2, Pmpcb, Rubcn, Dcp1a,
Zfp868, Xpo6, Axin2, Frmd6, Khsrp, Cnih4, Arpp21, Wtap, Tmx4, Cklf, Spta1, Synrg, Gtf2b, Bdkrb2, Lmbr1, St6galnac2, Alkbh3, Megf10, Wdtc1, Luc7l, Mtx1, Epb41l5, Sdad1, Slc12a6, Pstpip1,
Tasp1, Adgb, Bfsp2, Tesk1, Thg1l, Ddc, Dnajc6, Hddc2, Krt9, Shank3, Ubxn11, Spryd7, Rabl3, Igf2r, Acp3, Ppard, Cpe, Dapl1, Sprr2j-ps, Mapre2, St3gal6, Dst, Srsf11, Plekhg2, Abat,
Tbc1d10b, Sgtb, Ccdc80, Scn1a, Vps53, Got2, Gtf2h1, Skap1, Kel, Mrps28, Bnip3l, Pou2f1, Nphs1, Lrrc57, Sec13, Spry1, Ttyh2, Arl8a, Chordc1, Ado, Dhcr7, Lrrtm3, Gtf3c6, Fry, Hsbp1,
Sfi1, Cnot2, Epb41l2, Myl12a, Gm42688, Tfap4, Ints4, Ksr1, Cecr2, Cntnap5a, Mdh2, Smim1, Mllt6, Trmt10a, Septin2, Eefsec, Smim5, Nbeal1, Irf9, Rab39b, Sp1, Mad1l1, Helq, Tex30, Agl,
Chrna9, Sirt1, Abcb10, Zfp963, Alx1, 9530068E07Rik, Ogdh, Rara, Bub1b, Epha8, Il1r2, Nemp1, Plk2, Rps20, Kctd1, Npdc1, Kif16b, Slc35b1, Cfap36, Acsf3, Ttll10, Bfar, Cdk5rap2, Hoxa2, Gapvd1,
Tent5d, Prlr, Itpk1, Calm1, Dmap1, Mst1r, Polr3f, Htr3a, Crls1, Tspan5, Etf1, Kdm1a, Rnf144b, Col5a1, Rprd2, Ythdf2, Iscu, Ccne1, Fbxw9, Vps51, Zmym5, Zfp938, Dzank1, Vegfa, Tmem147,
Glt8d1, Gtf2e1, Atraid, Nes, Bcas3, Lin37, Gdf11, Lmod1, Prickle3, Dtd1, Plch2, Ebag9, Glul, Pcm1
